# Elevated expression in Bergmann glia (brain cell type)

Organism: Homo sapiens
Source: Human Protein Atlas

Genes (526):
- AASS: (cell type enhanced, 263.2 nCPM)
- ABCC11: (cell type enhanced, 9.2 nCPM)
- ABTB2: (cell type enhanced, 243.0 nCPM)
- AC009403.2: (cell type enhanced, 5.1 nCPM)
- ACACB: (cell type enhanced, 272.4 nCPM)
- ACBD7: (cell type enhanced, 40.3 nCPM)
- ACOT1: (cell type enhanced, 5.1 nCPM)
- ACSBG1: (group enriched, 151.9 nCPM)
- ACSBG2: (cell type enriched, 41.2 nCPM)
- ACSF2: (cell type enhanced, 39.0 nCPM)
- ACSS1: (cell type enhanced, 224.1 nCPM)
- ACSS3: (group enriched, 226.0 nCPM)
- ACVR1C: (cell type enhanced, 116.8 nCPM)
- ADAMTS7: (group enriched, 8.0 nCPM)
- ADAMTSL1: (group enriched, 3673.3 nCPM)
- ADAMTSL3 (ADAMTS like 3): (cell type enhanced, 415.8 nCPM)
- ADHFE1: (cell type enhanced, 92.9 nCPM)
- ADORA2B: (cell type enhanced, 42.2 nCPM)
- ADRA1A: (cell type enhanced, 455.0 nCPM)
- AGTR1: (cell type enhanced, 25.1 nCPM)
- AHCYL1: (cell type enhanced, 637.3 nCPM)
- AIF1L: (cell type enhanced, 51.8 nCPM)
- ALDH1A1: (group enriched, 1353.3 nCPM)
- ALDH1L1: (group enriched, 281.3 nCPM)
- AMER2: (group enriched, 341.1 nCPM)
- ANGPT1 (angiopoietin 1): (cell type enhanced, 398.6 nCPM)
- ANK2: (cell type enhanced, 6675.2 nCPM)
- ANKDD1A: (group enriched, 431.1 nCPM)
- APCDD1L: (cell type enhanced, 6.7 nCPM)
- APOBEC2: (cell type enhanced, 10.4 nCPM)
- APOE: (cell type enhanced, 1030.8 nCPM)
- AQP4: (cell type enhanced, 217.4 nCPM)
- AQP5 (aquaporin 5): (cell type enhanced, 3.0 nCPM)
- ARHGAP31: (cell type enhanced, 573.8 nCPM)
- ARHGEF26: (group enriched, 418.7 nCPM)
- ARHGEF28: (cell type enhanced, 563.2 nCPM)
- ASB18: (cell type enhanced, 81.3 nCPM)
- ASCL1 (achaete-scute family bHLH transcription factor 1): (cell type enhanced, 32.8 nCPM)
- ATOH8: (group enriched, 11.6 nCPM)
- ATP10B: (cell type enhanced, 948.7 nCPM)
- ATP13A4: (group enriched, 342.5 nCPM)
- ATP1A4: (cell type enhanced, 16.4 nCPM)
- ATP1B2: (cell type enhanced, 337.1 nCPM)
- AWAT1: (cell type enhanced, 1.5 nCPM)
- AZGP1: (group enriched, 3.2 nCPM)
- BAALC: (cell type enhanced, 413.3 nCPM)
- BBOX1: (group enriched, 66.5 nCPM)
- BCAR3: (cell type enhanced, 285.0 nCPM)
- BCAT2: (cell type enhanced, 379.8 nCPM)
- BLM: (group enriched, 286.6 nCPM)
- BMPR1B: (group enriched, 1335.1 nCPM)
- BOC: (cell type enhanced, 168.7 nCPM)
- BTBD17: (cell type enhanced, 30.9 nCPM)
- C16orf89: (group enriched, 24.1 nCPM)
- C17orf114: (cell type enhanced, 11.9 nCPM)
- C18orf63: (cell type enhanced, 2.6 nCPM)
- C1orf185 (chromosome 1 open reading frame 185): (cell type enhanced, 2.8 nCPM)
- C1orf226 (chromosome 1 open reading frame 226): (cell type enhanced, 24.3 nCPM)
- C1QTNF3: (cell type enhanced, 57.0 nCPM)
- C22orf31: (cell type enhanced, 1.8 nCPM)
- C8orf48: (cell type enriched, 10.6 nCPM)
- C9orf43: (cell type enhanced, 10.7 nCPM)
- C9orf50: (group enriched, 5.0 nCPM)
- CABLES1: (cell type enhanced, 442.8 nCPM)
- CACNG1: (cell type enhanced, 1.6 nCPM)
- CALB1: (group enriched, 30.7 nCPM)
- CALCRL: (cell type enhanced, 365.9 nCPM)
- CAPN9: (group enriched, 4.3 nCPM)
- CARD18: (cell type enhanced, 97.7 nCPM)
- CARMIL1: (cell type enhanced, 1405.6 nCPM)
- CASP4: (group enriched, 22.1 nCPM)
- CASP7: (group enriched, 31.7 nCPM)
- CASQ1 (calsequestrin 1): (cell type enhanced, 4.2 nCPM)
- CASTOR1: (cell type enhanced, 24.4 nCPM)
- CBS (cystathionine beta-synthase): (group enriched, 13.7 nCPM)
- CCDC163: (cell type enhanced, 14.6 nCPM)
- CCDC198: (cell type enhanced, 6.2 nCPM)
- CCDC80 (coiled-coil domain containing 80): (cell type enhanced, 101.1 nCPM)
- CCS: (cell type enhanced, 206.2 nCPM)
- CDC42EP4 (CDC42 effector protein 4): (cell type enhanced, 319.5 nCPM)
- CDH20: (cell type enhanced, 2215.0 nCPM)
- CHDH: (cell type enhanced, 80.8 nCPM)
- CHRDL1: (cell type enhanced, 62.1 nCPM)
- CHST7: (cell type enhanced, 49.7 nCPM)
- CIPC: (cell type enhanced, 4.3 nCPM)
- CLDN10: (group enriched, 95.4 nCPM)
- CMYA5: (cell type enhanced, 182.8 nCPM)
- CNTFR: (cell type enhanced, 81.1 nCPM)
- COL22A1 (collagen type XXII alpha 1 chain): (cell type enriched, 226.2 nCPM)
- COL23A1: (cell type enhanced, 282.8 nCPM)
- COL27A1: (group enriched, 46.1 nCPM)
- COL8A1: (cell type enhanced, 302.0 nCPM)
- COLEC12: (group enriched, 574.4 nCPM)
- COPZ2: (group enriched, 8.7 nCPM)
- COX7B2: (cell type enriched, 9.4 nCPM)
- CPSF4L (cleavage and polyadenylation specific factor 4 like): (cell type enhanced, 1.4 nCPM)
- CRB2: (cell type enhanced, 66.1 nCPM)
- CSDC2: (cell type enhanced, 78.9 nCPM)
- CSRP1: (group enriched, 196.3 nCPM)
- CTCFL: (cell type enriched, 2.9 nCPM)
- CTH: (cell type enhanced, 74.3 nCPM)
- CTNNA3: (cell type enhanced, 2815.9 nCPM)
- CTSH: (cell type enhanced, 78.6 nCPM)
- CTXND1: (cell type enhanced, 209.9 nCPM)
- CYP2J2: (cell type enhanced, 181.5 nCPM)
- CYP3A4: (cell type enhanced, 3.2 nCPM)
- CYP4F11: (group enriched, 18.3 nCPM)
- DAB2: (cell type enhanced, 32.9 nCPM)
- DAO: (group enriched, 174.8 nCPM)
- DBI: (cell type enhanced, 151.6 nCPM)
- DBX2: (group enriched, 7.1 nCPM)
- DCBLD2 (discoidin, CUB and LCCL domain containing 2): (cell type enhanced, 267.4 nCPM)
- DDAH2: (group enriched, 28.8 nCPM)
- DDIT4: (cell type enhanced, 121.0 nCPM)
- DDIT4L (DNA damage inducible transcript 4 like): (cell type enhanced, 15.1 nCPM)
- DGAT2L6: (cell type enhanced, 4.9 nCPM)
- DGKG (diacylglycerol kinase gamma): (cell type enhanced, 1684.0 nCPM)
- DIPK1C: (group enriched, 14.1 nCPM)
- DIPK2A: (cell type enhanced, 285.6 nCPM)
- DMRTA1: (cell type enhanced, 6.7 nCPM)
- DTNA: (cell type enhanced, 5440.0 nCPM)
- ECM2: (group enriched, 122.4 nCPM)
- EDNRB: (group enriched, 203.3 nCPM)
- EFCAB9: (cell type enhanced, 1.7 nCPM)
- EFEMP1: (group enriched, 304.7 nCPM)
- EGFR (epidermal growth factor receptor): (cell type enhanced, 419.5 nCPM)
- ELOVL2: (group enriched, 348.1 nCPM)
- EMID1 (EMI domain containing 1): (cell type enhanced, 81.6 nCPM)
- EN1: (cell type enhanced, 2.0 nCPM)
- ENHO: (cell type enhanced, 208.9 nCPM)
- ENSG00000249240: (cell type enhanced, 71.0 nCPM)
- ENSG00000251184: (cell type enhanced, 2.3 nCPM)
- ENSG00000283809: (cell type enhanced, 1.9 nCPM)
- ENSG00000285082: (cell type enhanced, 211.4 nCPM)
- ENSG00000285283: (group enriched, 17.4 nCPM)
- ERBB2 (erb-b2 receptor tyrosine kinase 2): (group enriched, 16.9 nCPM)
- ESRRG: (cell type enhanced, 2637.2 nCPM)
- ETNPPL: (group enriched, 207.2 nCPM)
- ETV2: (cell type enhanced, 3.0 nCPM)
- EVC2: (group enriched, 19.8 nCPM)
- FABP1: (cell type enhanced, 1.1 nCPM)
- FABP7: (cell type enhanced, 58.7 nCPM)
- FAH (fumarylacetoacetate hydrolase): (cell type enhanced, 27.0 nCPM)
- FAM107A: (group enriched, 228.4 nCPM)
- FAM167A: (cell type enhanced, 54.9 nCPM)
- FAM180B: (cell type enhanced, 4.5 nCPM)
- FAM181A: (group enriched, 20.6 nCPM)
- FAM181B: (cell type enriched, 422.0 nCPM)
- FAT1 (FAT atypical cadherin 1): (cell type enhanced, 261.4 nCPM)
- FGF2 (fibroblast growth factor 2): (cell type enhanced, 186.9 nCPM)
- FGFR2: (group enriched, 1277.6 nCPM)
- FGFR3: (group enriched, 251.7 nCPM)
- FIBIN: (group enriched, 27.1 nCPM)
- FJX1: (cell type enhanced, 52.4 nCPM)
- FKBP10: (cell type enhanced, 42.9 nCPM)
- FNDC7 (fibronectin type III domain containing 7): (cell type enhanced, 12.0 nCPM)
- FREM2: (cell type enhanced, 144.0 nCPM)
- FRMD1: (cell type enhanced, 1.1 nCPM)
- FRMPD2: (cell type enhanced, 148.4 nCPM)
- FSCN2: (cell type enhanced, 1.1 nCPM)
- FSHR: (group enriched, 147.8 nCPM)
- FSTL1: (group enriched, 78.0 nCPM)
- FXYD1: (cell type enhanced, 336.8 nCPM)
- G6PC1: (cell type enhanced, 1.3 nCPM)
- GABRA2: (cell type enhanced, 1113.2 nCPM)
- GABRB1: (cell type enhanced, 2822.9 nCPM)
- GABRG1: (cell type enhanced, 350.0 nCPM)
- GAREM2: (group enriched, 40.2 nCPM)
- GASK1A (golgi associated kinase 1A): (cell type enhanced, 25.5 nCPM)
- GASK1B: (cell type enhanced, 160.3 nCPM)
- GBP7: (cell type enhanced, 7.7 nCPM)
- GBX2: (cell type enhanced, 5.9 nCPM)
- GDF10: (cell type enhanced, 44.6 nCPM)
- GFRAL (GDNF family receptor alpha like): (cell type enhanced, 4.3 nCPM)
- GGACT: (cell type enhanced, 4.8 nCPM)
- GJA1 (gap junction protein alpha 1): (group enriched, 287.4 nCPM)
- GLI1: (cell type enriched, 41.3 nCPM)
- GLI2: (group enriched, 181.7 nCPM)
- GLIS3: (group enriched, 824.6 nCPM)
- GLUL: (cell type enhanced, 673.0 nCPM)
- GNG13 (G protein subunit gamma 13): (cell type enhanced, 3.5 nCPM)
- GORASP1 (golgi reassembly stacking protein 1): (cell type enhanced, 82.9 nCPM)
- GPM6A: (cell type enhanced, 5366.0 nCPM)
- GPM6B: (cell type enhanced, 1815.6 nCPM)
- GPR37L1: (cell type enhanced, 238.4 nCPM)
- GPRC5B: (cell type enhanced, 350.8 nCPM)
- GPT: (group enriched, 21.5 nCPM)
- GPX7: (cell type enhanced, 21.9 nCPM)
- GREB1L: (cell type enhanced, 572.9 nCPM)
- GRIA1: (cell type enhanced, 3812.0 nCPM)
- GRID2: (group enriched, 18167.2 nCPM)
- GRIN2C: (cell type enhanced, 60.7 nCPM)
- GRTP1: (cell type enhanced, 25.9 nCPM)
- GSDMD: (group enriched, 19.0 nCPM)
- GSDME (gasdermin E): (cell type enhanced, 97.6 nCPM)
- GSN: (group enriched, 219.5 nCPM)
- GSTM1: (cell type enhanced, 2.4 nCPM)
- GSTM5: (group enriched, 38.4 nCPM)
- GTF2A1L: (cell type enriched, 255.6 nCPM)
- GYG1: (cell type enhanced, 169.6 nCPM)
- HAP1: (cell type enhanced, 45.0 nCPM)
- HEPACAM: (group enriched, 279.6 nCPM)
- HEPH: (group enriched, 63.6 nCPM)
- HEPN1: (group enriched, 306.2 nCPM)
- HES1 (hes family bHLH transcription factor 1): (group enriched, 85.5 nCPM)
- HES5: (group enriched, 84.6 nCPM)
- HES6: (cell type enhanced, 61.8 nCPM)
- HIF3A: (group enriched, 553.0 nCPM)
- HKDC1: (cell type enhanced, 61.6 nCPM)
- HNF4G: (cell type enhanced, 82.1 nCPM)
- HNMT: (cell type enhanced, 168.6 nCPM)
- HOGA1: (cell type enhanced, 38.1 nCPM)
- HOMER3: (cell type enhanced, 6.2 nCPM)
- HORMAD2: (group enriched, 9.8 nCPM)
- HP: (group enriched, 3.3 nCPM)
- HPN: (cell type enhanced, 25.3 nCPM)
- HPR: (cell type enhanced, 5.7 nCPM)
- HSD17B6: (group enriched, 55.7 nCPM)
- ID4: (group enriched, 315.6 nCPM)
- IGFL3: (cell type enhanced, 1.8 nCPM)
- IGSF23: (cell type enhanced, 6.5 nCPM)
- IL17D: (cell type enhanced, 142.6 nCPM)
- IL17RB: (group enriched, 86.5 nCPM)
- IL33: (cell type enhanced, 76.4 nCPM)
- INHBE: (cell type enhanced, 2.0 nCPM)
- INPP5F: (cell type enhanced, 569.3 nCPM)
- IRX1: (group enriched, 43.3 nCPM)
- IRX2 (iroquois homeobox 2): (cell type enhanced, 78.1 nCPM)
- IRX3: (cell type enhanced, 23.5 nCPM)
- IRX5: (cell type enhanced, 26.8 nCPM)
- ITGB4: (group enriched, 78.1 nCPM)
- ITGB5: (cell type enhanced, 188.5 nCPM)
- IZUMO4: (cell type enhanced, 55.6 nCPM)
- JUP: (cell type enhanced, 36.7 nCPM)
- KCNE5: (group enriched, 23.0 nCPM)
- KCNJ10: (group enriched, 102.9 nCPM)
- KCNJ16 (potassium inwardly rectifying channel subfamily J member 16): (group enriched, 224.9 nCPM)
- KHDC1L: (cell type enhanced, 1.4 nCPM)
- KLF15: (cell type enhanced, 59.6 nCPM)
- KLHDC8A: (cell type enhanced, 117.1 nCPM)
- KREMEN1: (cell type enhanced, 158.8 nCPM)
- LAMA2: (group enriched, 3075.9 nCPM)
- LAMA4 (laminin subunit alpha 4): (cell type enhanced, 540.3 nCPM)
- LAMB4: (cell type enhanced, 7.8 nCPM)
- LCAT: (cell type enriched, 364.4 nCPM)
- LDHD: (cell type enhanced, 19.3 nCPM)
- LFNG (LFNG O-fucosylpeptide 3-beta-N-acetylglucosaminyltransferase): (group enriched, 64.1 nCPM)
- LGALS3: (cell type enhanced, 129.2 nCPM)
- LGI4: (cell type enhanced, 299.6 nCPM)
- LGR4: (cell type enhanced, 615.4 nCPM)
- LGR6: (cell type enhanced, 226.5 nCPM)
- LIFR: (cell type enhanced, 904.8 nCPM)
- LIX1 (limb and CNS expressed 1): (group enriched, 19.0 nCPM)
- LMNTD1: (group enriched, 334.8 nCPM)
- LOC102723971: (cell type enhanced, 1.1 nCPM)
- LPAR4: (cell type enhanced, 20.2 nCPM)
- LRIG1 (leucine rich repeats and immunoglobulin like domains 1): (cell type enhanced, 365.1 nCPM)
- LRMDA: (cell type enhanced, 1857.7 nCPM)
- LRP4: (cell type enhanced, 129.4 nCPM)
- LRRC8A: (group enriched, 222.3 nCPM)
- LYZL1: (cell type enriched, 1.2 nCPM)
- MAP2K6: (cell type enriched, 648.5 nCPM)
- MAPK4: (cell type enhanced, 522.4 nCPM)
- MARVELD1 (MARVEL domain containing 1): (cell type enhanced, 52.4 nCPM)
- MATN2: (cell type enhanced, 212.5 nCPM)
- MBOAT4: (cell type enhanced, 2.3 nCPM)
- MCC (MCC regulator of Wnt signaling pathway): (cell type enhanced, 974.4 nCPM)
- MDK: (group enriched, 65.8 nCPM)
- MEGF9: (cell type enhanced, 619.7 nCPM)
- MEIKIN: (cell type enhanced, 188.5 nCPM)
- MEIS1: (cell type enhanced, 402.4 nCPM)
- MERTK: (cell type enhanced, 214.6 nCPM)
- METRN: (cell type enhanced, 446.0 nCPM)
- METRNL: (cell type enhanced, 29.0 nCPM)
- MGST1: (cell type enhanced, 723.2 nCPM)
- MICALL2: (cell type enhanced, 159.1 nCPM)
- MLC1: (group enriched, 154.2 nCPM)
- MPST: (cell type enhanced, 37.5 nCPM)
- MROH7: (group enriched, 2.0 nCPM)
- MSI1: (cell type enhanced, 53.9 nCPM)
- MSTN: (cell type enhanced, 8.7 nCPM)
- MSX2: (cell type enriched, 73.9 nCPM)
- MT3: (cell type enhanced, 792.2 nCPM)
- MTFR2: (cell type enhanced, 2.7 nCPM)
- MTSS2: (cell type enhanced, 459.0 nCPM)
- MTTP: (group enriched, 9.2 nCPM)
- MTX1: (cell type enhanced, 3.1 nCPM)
- MYH15 (myosin heavy chain 15): (cell type enhanced, 35.5 nCPM)
- MYORG: (cell type enhanced, 29.7 nCPM)
- MYOZ3: (cell type enhanced, 11.0 nCPM)
- NANOS1: (cell type enhanced, 12.2 nCPM)
- NBPF10: (cell type enhanced, 22.8 nCPM)
- NBPF14: (cell type enhanced, 26.3 nCPM)
- NBPF19: (cell type enhanced, 23.5 nCPM)
- NBPF26: (cell type enhanced, 40.1 nCPM)
- NCKAP5: (cell type enhanced, 1724.0 nCPM)
- NDP: (cell type enhanced, 19.8 nCPM)
- NDRG2: (group enriched, 875.3 nCPM)
- NES: (cell type enhanced, 29.3 nCPM)
- NFATC1: (cell type enhanced, 42.8 nCPM)
- NFATC4: (group enriched, 42.6 nCPM)
- NHSL1: (cell type enhanced, 1279.1 nCPM)
- NKAIN4: (group enriched, 93.8 nCPM)
- NKX2-2: (group enriched, 101.1 nCPM)
- NMB: (cell type enhanced, 15.4 nCPM)
- NOG (noggin): (cell type enhanced, 10.3 nCPM)
- NOTCH2: (cell type enhanced, 211.1 nCPM)
- NPAS3: (cell type enhanced, 7724.8 nCPM)
- NPFFR1: (cell type enhanced, 50.5 nCPM)
- NRK: (group enriched, 30.5 nCPM)
- NTNG2: (cell type enhanced, 126.1 nCPM)
- NUPR1: (group enriched, 62.4 nCPM)
- OLAH (oleoyl-ACP hydrolase): (cell type enhanced, 5.9 nCPM)
- OPLAH: (cell type enhanced, 14.0 nCPM)
- OR2H2: (cell type enhanced, 11.7 nCPM)
- OR6J1: (cell type enhanced, 1.9 nCPM)
- OSTN: (cell type enhanced, 24.9 nCPM)
- P2RY1 (purinergic receptor P2Y1): (group enriched, 21.9 nCPM)
- P3R3URF-PIK3R3: (cell type enhanced, 13.4 nCPM)
- PABPC3: (cell type enhanced, 3.0 nCPM)
- PALS2: (cell type enhanced, 763.2 nCPM)
- PAPLN: (cell type enhanced, 62.2 nCPM)
- PAQR6: (cell type enhanced, 56.5 nCPM)
- PAQR8: (cell type enhanced, 1.5 nCPM)
- PAX3: (cell type enriched, 676.3 nCPM)
- PAX6: (group enriched, 113.2 nCPM)
- PCDHA1: (cell type enhanced, 2.3 nCPM)
- PCDHA2: (cell type enhanced, 1.1 nCPM)
- PCDHA3: (cell type enhanced, 4.3 nCPM)
- PCDHB16: (cell type enhanced, 2.1 nCPM)
- PCDHGB1: (cell type enhanced, 1.3 nCPM)
- PCDHGB3: (cell type enhanced, 2.9 nCPM)
- PCP2: (cell type enhanced, 4.1 nCPM)
- PCSK6: (group enriched, 1017.2 nCPM)
- PDLIM3 (PDZ and LIM domain 3): (cell type enhanced, 446.7 nCPM)
- PDLIM4: (group enriched, 9.2 nCPM)
- PDPN: (group enriched, 26.1 nCPM)
- PGCKA1: (cell type enhanced, 169.8 nCPM)
- PHEX: (cell type enhanced, 32.5 nCPM)
- PHF21B: (cell type enhanced, 294.1 nCPM)
- PHGDH (phosphoglycerate dehydrogenase): (cell type enhanced, 61.5 nCPM)
- PHKG1 (phosphorylase kinase catalytic subunit gamma 1): (group enriched, 138.5 nCPM)
- PHYHD1: (cell type enhanced, 83.0 nCPM)
- PIK3C2A (phosphatidylinositol-4-phosphate 3-kinase catalytic subunit type 2 alpha): (cell type enhanced, 1081.8 nCPM)
- PIPOX: (cell type enhanced, 57.2 nCPM)
- PIRT: (group enriched, 25.7 nCPM)
- PLA2G2C: (cell type enhanced, 2.5 nCPM)
- PLA2G5 (phospholipase A2 group V): (cell type enhanced, 68.1 nCPM)
- PLCD1: (cell type enhanced, 35.7 nCPM)
- PLD2: (cell type enhanced, 29.1 nCPM)
- PLEKHA7: (group enriched, 195.6 nCPM)
- PLEKHH2: (cell type enhanced, 524.0 nCPM)
- PLIN4: (group enriched, 6.0 nCPM)
- PLIN5: (cell type enhanced, 27.5 nCPM)
- PLOD2: (cell type enhanced, 211.0 nCPM)
- PLPP3: (cell type enhanced, 310.9 nCPM)
- PLSCR4: (group enriched, 330.9 nCPM)
- PLXNB1: (cell type enhanced, 106.5 nCPM)
- PMP2: (group enriched, 70.2 nCPM)
- PNP: (cell type enhanced, 33.0 nCPM)
- PON1: (group enriched, 13.8 nCPM)
- PON2: (cell type enhanced, 513.7 nCPM)
- PON3: (group enriched, 33.3 nCPM)
- POU3F1: (cell type enhanced, 35.7 nCPM)
- POU3F2: (cell type enhanced, 66.7 nCPM)
- POU3F3: (cell type enhanced, 3.2 nCPM)
- POU3F4: (cell type enhanced, 21.0 nCPM)
- PPP1R17: (group enriched, 9.9 nCPM)
- PPP1R1B: (group enriched, 163.4 nCPM)
- PPP1R3D: (cell type enhanced, 21.6 nCPM)
- PPP1R3G: (cell type enhanced, 2.6 nCPM)
- PRCP: (cell type enhanced, 269.7 nCPM)
- PREX1: (cell type enhanced, 548.2 nCPM)
- PREX2: (cell type enhanced, 1960.0 nCPM)
- PROCA1: (cell type enhanced, 14.8 nCPM)
- PRODH: (group enriched, 8.7 nCPM)
- PRRX1: (group enriched, 285.8 nCPM)
- PRTG: (cell type enhanced, 195.3 nCPM)
- PSD2: (cell type enhanced, 135.9 nCPM)
- PSMD9: (cell type enhanced, 3.2 nCPM)
- PTCH1: (cell type enhanced, 439.3 nCPM)
- PTCH2: (cell type enhanced, 220.2 nCPM)
- PTN: (cell type enhanced, 1231.5 nCPM)
- PTPRZ1: (cell type enhanced, 1831.5 nCPM)
- RAB34: (cell type enhanced, 104.0 nCPM)
- RACGAP1: (cell type enhanced, 44.2 nCPM)
- RASD1: (cell type enhanced, 88.2 nCPM)
- RASSF2: (group enriched, 58.8 nCPM)
- RASSF4: (cell type enhanced, 323.9 nCPM)
- REELD1: (cell type enhanced, 6.9 nCPM)
- RFTN2: (cell type enhanced, 484.0 nCPM)
- RFX2: (group enriched, 399.2 nCPM)
- RFX4: (group enriched, 395.9 nCPM)
- RGCC: (cell type enhanced, 596.0 nCPM)
- RGMA: (group enriched, 280.0 nCPM)
- RGR: (group enriched, 13.0 nCPM)
- RGS20: (cell type enhanced, 532.1 nCPM)
- RHBDF1: (group enriched, 16.7 nCPM)
- RHOB: (cell type enhanced, 383.2 nCPM)
- RHOJ: (cell type enhanced, 349.5 nCPM)
- RLBP1 (retinaldehyde binding protein 1): (group enriched, 8.3 nCPM)
- RNF182: (cell type enhanced, 267.8 nCPM)
- RNF183: (cell type enhanced, 1.9 nCPM)
- RNF43: (cell type enhanced, 97.4 nCPM)
- ROBO3: (cell type enhanced, 108.8 nCPM)
- RORB: (group enriched, 204.4 nCPM)
- RUBCNL: (group enriched, 147.7 nCPM)
- S100A16: (cell type enhanced, 38.2 nCPM)
- S100B: (cell type enhanced, 839.6 nCPM)
- S1PR1 (sphingosine-1-phosphate receptor 1): (group enriched, 82.6 nCPM)
- SAMD4A: (cell type enhanced, 996.0 nCPM)
- SAXO1 (stabilizer of axonemal microtubules 1): (cell type enhanced, 82.3 nCPM)
- SCARA3: (cell type enhanced, 117.1 nCPM)
- SCEL: (cell type enhanced, 3.3 nCPM)
- SCG3: (cell type enhanced, 499.0 nCPM)
- SCN11A: (cell type enhanced, 60.4 nCPM)
- SDC2 (syndecan 2): (cell type enhanced, 209.3 nCPM)
- SDHAF2: (cell type enhanced, 1.4 nCPM)
- SDS: (group enriched, 28.5 nCPM)
- SEMA6D (semaphorin 6D): (cell type enhanced, 1207.6 nCPM)
- SEPTIN4 (septin 4): (group enriched, 991.8 nCPM)
- SERPINE2: (cell type enhanced, 536.0 nCPM)
- SERPINI2: (group enriched, 313.9 nCPM)
- SFRP5: (group enriched, 6.4 nCPM)
- SFXN5: (group enriched, 887.5 nCPM)
- SH3BP2: (group enriched, 60.0 nCPM)
- SHCBP1: (cell type enhanced, 55.6 nCPM)
- SHISAL2A: (group enriched, 29.5 nCPM)
- SHROOM3: (cell type enhanced, 498.8 nCPM)
- SIX5: (group enriched, 5.9 nCPM)
- SLC12A4: (cell type enhanced, 43.6 nCPM)
- SLC13A5: (group enriched, 28.8 nCPM)
- SLC15A5: (group enriched, 16.5 nCPM)
- SLC16A9: (group enriched, 66.5 nCPM)
- SLC18B1: (cell type enhanced, 181.2 nCPM)
- SLC1A3: (cell type enhanced, 5853.4 nCPM)
- SLC35F6: (cell type enhanced, 1.2 nCPM)
- SLC38A1: (cell type enhanced, 889.3 nCPM)
- SLC44A3: (cell type enhanced, 32.4 nCPM)
- SLC4A4: (cell type enhanced, 4574.7 nCPM)
- SLC7A10: (group enriched, 29.2 nCPM)
- SLC7A11: (group enriched, 403.5 nCPM)
- SMAD9: (group enriched, 246.9 nCPM)
- SMCP (sperm mitochondria associated cysteine rich protein): (cell type enriched, 3.8 nCPM)
- SMO: (group enriched, 40.6 nCPM)
- SMOX (spermine oxidase): (cell type enhanced, 44.0 nCPM)
- SMTN: (cell type enhanced, 246.5 nCPM)
- SNED1: (cell type enhanced, 569.9 nCPM)
- SOX1: (cell type enriched, 1.8 nCPM)
- SOX2: (cell type enhanced, 2.3 nCPM)
- SOX21: (group enriched, 14.4 nCPM)
- SPATC1 (spermatogenesis and centriole associated 1): (cell type enhanced, 46.4 nCPM)
- SPEGNB: (cell type enhanced, 11.4 nCPM)
- SPINK6: (cell type enhanced, 1.6 nCPM)
- SPRY1: (cell type enhanced, 111.0 nCPM)
- SPRY2 (sprouty RTK signaling antagonist 2): (cell type enhanced, 157.4 nCPM)
- SPX: (cell type enhanced, 26.4 nCPM)
- SRGAP1: (cell type enhanced, 654.3 nCPM)
- SRPX: (cell type enhanced, 204.6 nCPM)
- ST3GAL6: (cell type enhanced, 728.9 nCPM)
- STARD13: (cell type enhanced, 866.2 nCPM)
- STK17A (serine/threonine kinase 17a): (group enriched, 365.7 nCPM)
- STK32A: (cell type enhanced, 917.1 nCPM)
- STON1: (cell type enriched, 386.3 nCPM)
- SYCE2: (cell type enhanced, 30.7 nCPM)
- SYCE3: (cell type enhanced, 1.9 nCPM)
- SYPL2: (cell type enhanced, 21.5 nCPM)
- SYTL4: (cell type enhanced, 66.2 nCPM)
- TAT: (cell type enriched, 1.5 nCPM)
- TBX6: (cell type enhanced, 4.7 nCPM)
- TCF7L1 (transcription factor 7 like 1): (group enriched, 254.9 nCPM)
- TENT5A: (cell type enhanced, 327.9 nCPM)
- TESK2: (cell type enhanced, 2.1 nCPM)
- TGM5: (group enriched, 1.5 nCPM)
- TIMP4: (cell type enriched, 138.4 nCPM)
- TJP2: (cell type enhanced, 370.8 nCPM)
- TLCD1: (group enriched, 14.9 nCPM)
- TMC1: (cell type enhanced, 61.2 nCPM)
- TMEM170A (transmembrane protein 170A): (cell type enhanced, 1.1 nCPM)
- TMEM35B: (cell type enhanced, 1.2 nCPM)
- TMEM74: (cell type enhanced, 73.1 nCPM)
- TMPRSS5: (group enriched, 12.1 nCPM)
- TNFRSF11B: (cell type enhanced, 32.6 nCPM)
- TOGARAM2: (cell type enhanced, 506.7 nCPM)
- TP53I3: (cell type enhanced, 15.8 nCPM)
- TPPP2: (cell type enhanced, 1.3 nCPM)
- TPSD1: (group enriched, 2.5 nCPM)
- TRIB2: (cell type enhanced, 224.2 nCPM)
- TRIL (TLR4 interactor with leucine rich repeats): (group enriched, 79.6 nCPM)
- TRIM47: (cell type enhanced, 38.2 nCPM)
- TRIP6: (cell type enhanced, 35.4 nCPM)
- TSC22D4: (cell type enhanced, 345.9 nCPM)
- TSLP: (cell type enhanced, 2.3 nCPM)
- TSPAN11: (group enriched, 131.3 nCPM)
- TSPYL6: (cell type enhanced, 1.4 nCPM)
- TST: (cell type enhanced, 62.7 nCPM)
- TTLL4 (tubulin tyrosine ligase like 4): (cell type enhanced, 63.6 nCPM)
- TTPA: (group enriched, 154.2 nCPM)
- TTYH1: (cell type enhanced, 451.6 nCPM)
- TUBB2B (tubulin beta 2B class IIb): (cell type enhanced, 539.4 nCPM)
- UBXN10: (group enriched, 10.2 nCPM)
- UQCRHL: (cell type enhanced, 8.0 nCPM)
- VAT1L: (cell type enhanced, 715.7 nCPM)
- VIT: (group enriched, 142.4 nCPM)
- VSX1 (visual system homeobox 1): (group enriched, 22.4 nCPM)
- WASF3: (cell type enhanced, 412.8 nCPM)
- WDR49 (WD repeat domain 49): (group enriched, 657.4 nCPM)
- WEE2: (cell type enhanced, 2.4 nCPM)
- WFDC1: (cell type enhanced, 110.6 nCPM)
- WIF1: (cell type enhanced, 99.0 nCPM)
- WNT3: (cell type enhanced, 57.0 nCPM)
- WNT5A: (cell type enhanced, 54.8 nCPM)
- WNT7B: (cell type enhanced, 14.9 nCPM)
- WNT9B: (group enriched, 12.0 nCPM)
- WT1 (WT1 transcription factor): (cell type enhanced, 1.4 nCPM)
- XKR8: (cell type enhanced, 18.8 nCPM)
- XRCC3 (X-ray repair cross complementing 3): (cell type enhanced, 15.9 nCPM)
- XYLT1 (xylosyltransferase 1): (cell type enhanced, 1956.0 nCPM)
- YAP1 (Yes1 associated transcriptional regulator): (group enriched, 354.0 nCPM)
- ZFYVE21: (cell type enhanced, 180.0 nCPM)
- ZHX3: (cell type enhanced, 785.9 nCPM)
- ZIC1: (cell type enhanced, 665.5 nCPM)
- ZIC3: (cell type enhanced, 33.5 nCPM)
- ZIC4: (cell type enhanced, 79.9 nCPM)
- ZIC5: (cell type enhanced, 39.6 nCPM)
- ZNF593OS: (cell type enhanced, 1.2 nCPM)
